Organism: Homo sapiens
Source: DSigDB
Evidence: text mining of abstracts

Genes named with it (192):
- HSPA5: PMID 20538047, 20971738, 22685557, 23994741, 19801575, 24357799
- RNASEH2A: PMID 22535414, 24058862, 22535410, 24410132, 24410132, 21068362
- HSP90B1: PMID 22504955, 22079671, 24512658, 20971738, 20857693, 21573736
- GCG: PMID 19756516, 21061049, 21364121, 23786864, 23786864, 20047700
- CAV3: PMID 20141598, 23746531, 23746531, 23008484, 21041450, 21041450
- IGLL2P: PMID 21610225, 25017907, 23413202, 23031838, 24489811, 24555604
- CD4: PMID 20014858, 20019338, 24076702, 23549448, 22156200, 20507818
- IL4: PMID 21554181, 22191312, 21812595, 20423829, 19520918, 21972602
- VIPR1: PMID 23314319, 20219615, 20219615, 23192769, 23192769, 24385601
- TP53: PMID 23758908, 22356257, 20077016, 24471969, 20032637, 23028944
- ERN1: PMID 21444684, 23040069, 23057742, 23624343, 24227223, 23331932
- SLC4A1: PMID 24909901, 23846821, 21482801, 21406592, 23140788, 23843626
- ATP8A2: PMID 23108569, 20432319, 22506025, 22387132, 22952282, 20578693
- ATF6: PMID 23057742, 23293645, 24904562, 22917923, 24227223, 23331932
- SLC6A3: PMID 20138119, 20810895, 20573906, 22882360, 22359658, 23055503
- CBL: PMID 21934013, 22088451, 25011512, 23220585, 20130116, 23577024
- LPL: PMID 19857601, 23853353, 24726386, 23008484, 22173228, 20620994
- HSPA4: PMID 21057626, 20430899, 22519358, 23932713, 20111001, 22949855
- NELFCD: PMID 20488791, 23555042, 20423829, 21972602, 20408448, 22452668
- CDT1: PMID 23138008, 21336540, 22897113, 20868265, 19883743, 19883743
- SEC61A1: PMID 21558796, 21102557, 23532840, 22819217, 21406962, 21406962
- VCAM1: PMID 21798527, 22974832, 24519996, 21998133, 21876531, 23144795
- PLAT (plasminogen activator, tissue type): PMID 21594830, 23463740, 23463740, 22131392, 24751787, 24988337
- TYRP1: PMID 21044049, 24756723, 20219615, 20951798, 24568490, 23050010
- WDTC1: PMID 23539362, 23647512, 20007455, 20357135, 20616026, 20417606
- TPM3 (tropomyosin 3): PMID 23123764, 20974698, 21127258, 20865057, 20865057, 22517367
- MINDY3: PMID 22709623, 21490249, 22251674, 22019596, 23139834, 24913047
- NLN (neurolysin): PMID 20214898, 21368153, 22100428, 22100382, 24736227, 21802389
- PLXNA2: PMID 20542802, 24831994, 22082578, 22301848, 23292151, 20884417
- CASP3: PMID 22229544, 21488908, 24204256, 20850452, 23881408, 20952501
- POTEF: PMID 23115648, 23825967, 22423484, 23754409, 23559268, 22934515
- ARCN1: PMID 21756032, 20478416, 23313036, 21940776, 22287977, 22154247
- F9: PMID 20400891, 20467788, 23586713, 22343114, 22957767, 23693049
- PRRT2: PMID 24204256, 22820248, 24921927, 19800981, 21949158, 20844151
- TG: PMID 21378092, 20734829, 21816825, 21308730, 22614217, 22549183
- HBB: PMID 20335320, 21654551, 22115920, 22321490, 23440910, 21356557
- HK1: PMID 23057742, 23000413, 21559456, 24710536, 20005969, 20421432
- GPIHBP1: PMID 23853353, 24726386, 23008484, 22173228, 20620994, 22123668
- ACKR5: PMID 20382850, 23717970, 24228100, 21841315, 23117134, 21998133
- PLXNA3 (plexin A3): PMID 21215571, 19783395, 20726967, 23364233, 20417334, 21680567
- MMP2: PMID 20558572, 20108352, 20505729, 19828778, 19828778, 19828778
- AWAT2: PMID 22513868, 20684982, 23363211, 21282618, 21207038, 21171163
- IL13: PMID 23166721, 22053825, 21812595, 23555042, 20453555, 19520918
- NONO: PMID 21492891, 23717970, 23951206, 23951206, 23613465, 24675466
- XBP1P1: PMID 24933177, 22970712, 23331932, 22787145, 23139381, 20417606
- PRL: PMID 23449860, 22123165, 22119865, 22119865, 22357343, 20424558
- SLC9A7: PMID 22350848, 20364249, 21613579, 22936272, 24862762, 23959672
- CAD: PMID 23064599, 21606842, 23179519, 21892711, 21591580, 22156573
- CCK: PMID 23063626, 20691184, 23948119, 20193096, 24695226, 21081795
- MMP14: PMID 20887771, 23862019, 22670160, 21997121, 25031710, 21482411
- CALCR: PMID 23098307, 20699648, 21133637, 22827946, 24933177, 22198493
- IFNG: PMID 24286561, 20555399, 24012778, 22567544, 20423829, 21972602
- OCLN: PMID 22671601, 23138008, 24603679, 19828778, 22001439, 22048282
- CD44: PMID 24726386, 20974992, 21574168, 23471235, 22865853, 24068663
- ROCK1: PMID 23741932, 23930100, 24145168, 23409159, 22366565, 22344263
- HPD: PMID 22526499, 24602384, 22921006, 23192363, 23803178, 22962690
- INS: PMID 21205905, 22419980, 20200278, 20404914, 20017190, 22889006
- HMOX1: PMID 23528251, 25036135, 21851322, 22507881, 22507881, 24494203
- TNF: PMID 20563600, 24672944, 20649583, 20487628, 20487628, 20377785
- SCD: PMID 23677809, 24082028, 22387132, 22421300, 23615721, 23666421
- ALB: PMID 21600540, 22614627, 22100800, 21267698, 25084016, 21906904
- TXN: PMID 20214498, 21571222, 22442221, 24970193, 22538482, 21476306
- CDH5: PMID 21286767, 20464634, 21331618, 22391569, 23481193, 23481193
- PCNA (proliferating cell nuclear antigen): PMID 22119865, 22318515, 22050434, 23628415, 20040887, 21442762
- KRIT1: PMID 21558796, 21102557, 20926893, 20332120, 20616044, 24966745
- PLA2G1B: PMID 22698933, 22042050, 24966745, 19940811, 22363752, 22327613
- EREG: PMID 20130266, 24519202, 19891664, 21284987, 23555574, 22252765
- RHO: PMID 21913453, 21467177, 22283671, 23773704, 21051725, 21956527
- COX8C: PMID 21890333, 23525569, 20056603, 24735648, 20831599, 21266578
- CANX: PMID 22314232, 23932718, 21590275, 24764305, 23836288, 20005969
- IL5: PMID 21812595, 23555042, 19520918, 22398379, 20408448, 23621727
- GINS1: PMID 21098634, 23555621, 19957048, 22668350, 21692742, 20439763
- ABCA1: PMID 23731443, 22281525, 20616044, 21297903, 24410132, 20363310
- PRDX2: PMID 22895090, 22130543, 22216002, 22139148, 23076282, 21194361
- USO1: PMID 20642454, 22331173, 22734346, 24612144, 24612144, 21900494
- TLR4 (toll like receptor 4): PMID 22613023, 23127978, 20564354, 20169203, 22523073, 23091640
- PPIG: PMID 21507867, 21219883, 23036741, 22258563, 22809809, 20583967
- AHR (aryl hydrocarbon receptor): PMID 19682433, 22187485, 19831498, 20201778, 21902811, 21420387
- ITGB2: PMID 21543127, 22520529, 23533303, 23608530, 23443339, 24317296
- CYGB: PMID 21721249, 23321568, 21241069, 24818329, 24098714, 24735758
- CD34: PMID 20850452, 21355959, 24139919, 24063649, 23520979, 24723973
- ABCC2: PMID 22897113, 21930114, 21708882, 23724859, 20547735, 20547735
- AKR1B1: PMID 20461579, 22532134, 19539620, 21049031, 22281525, 21177831
- CSF2RA (colony stimulating factor 2 receptor subunit alpha): PMID 22155421, 23862019, 21315075, 24833940, 23147644, 21663688
- SLC5A1: PMID 21592100, 20385036, 21278108, 23361943, 24881785, 20564476
- PHETA1: PMID 23365368, 22513142, 21767658, 23953598, 20362017, 21450558
- CEBPZ: PMID 21951627, 24463708, 21266578, 20971738, 22713462, 19779717
- RAC1: PMID 20926893, 23263281, 21030561, 22815903, 20945370, 21628409
- HLP: PMID 21441468, 23110839, 19497361, 20371998, 21182192, 22809809
- MMEL1: PMID 21638248, 20176357, 22497884, 24604149, 20024507, 21986280
- IRF6: PMID 21907819, 24837427, 22844510, 21228611, 22848224, 23158407
- EPHB2: PMID 24353053, 23894441, 24921927, 20616044, 20671721, 22523073
- DDR2: PMID 24039427, 21565181, 24928904, 20008280, 23029159, 22212814
- GPX1: PMID 22144892, 20127372, 23659666, 24761908, 24752970, 23870864
- AGT: PMID 24375917, 21418803, 23720285, 24896115, 20882615, 24927350
- TCP1: PMID 20646471, 21546182, 24975737, 23036786, 23285604, 21419689
- CD68: PMID 21505786, 21744299, 19926621, 23587281, 24005982, 22431704
- SNRPN: PMID 23481411, 24417686, 23673268, 22407428, 24070572, 24080130
- P4HB (prolyl 4-hydroxylase subunit beta): PMID 20095866, 20627947, 23040069, 21590275, 23289792, 24970193
- NPC1: PMID 21528351, 20674861, 22367786, 21346187, 22962690, 23009658
- IL10: PMID 21406169, 21554181, 23994564, 24107503, 23892333, 22191312
- EGF: PMID 24220383, 23280781, 21508310, 21930114, 22606020, 20861305
- GYPE: PMID 22591254, 21368751, 20077112, 23281118, 19831498, 22085899
- CYCS: PMID 23113831, 21246724, 21980395, 20700720, 19786013, 23986441
- ABCG2: PMID 22897113, 20868265, 21708882, 20112299, 22093699, 23724859
- DES: PMID 22489271, 22082578, 22284328, 22162277, 20890052, 21355959
- CTSH: PMID 20556428, 20736007, 21764901, 21051588, 22570708, 21818771
- TUBE1: PMID 22157822, 22720680, 24906155, 24283352, 23110214, 20940043
- RYR1: PMID 21798098, 20439740, 21983287, 22822064, 20921197, 20861253
- DECR1: PMID 22174848, 21620971, 23337468, 23512641, 21146583, 21278125
- CSF2: PMID 23371821, 21087941, 21210161, 21169640, 22259717, 22462505
- EMCN: PMID 22988014, 24033472, 19756516, 21986028, 23995682, 20086090
- IGFBP1: PMID 23046980, 21284987, 20487628, 23358448, 21628386, 21868124
- HSD17B6 (hydroxysteroid 17-beta dehydrogenase 6): PMID 20460499, 20001734, 21781282, 23289792, 21173152, 21679684
- FN1: PMID 20214394, 24576673, 19698069, 20820484, 24397801, 24858854
- PLAU: PMID 22266590, 22505280, 21189072, 20013278, 24981429, 19969346
- HBA1: PMID 23069258, 23771675, 21355959, 23978399, 24063649, 22962315
- APP: PMID 21818771, 24210819, 21768116, 24694815, 21835049, 21847078
- CYP2C8: PMID 20509749, 20509749, 24098714, 22331680, 23726801, 20012030
- AAA1: PMID 21409559, 21471188, 20832000, 20229873, 21478044, 20882615
- FLT1: PMID 25101167, 25101167, 23520979, 22134630, 20547927, 20008280
- ABCC3: PMID 22382835, 21708882, 21708882, 20077573, 23176825, 23176825
- ERBB2: PMID 20529320, 24696724, 24696724, 21214576, 21214576, 21743488
- EGFR: PMID 23741932, 23932718, 21211535, 22160796, 22975323, 23029159
- ATP4A: PMID 20460366, 20380840, 21865541, 20858491, 23511016, 23511016
- ESR1: PMID 23321275, 24971735, 22057426, 23555574, 24238989, 23967175
- CYREN: PMID 20432359, 22770579, 23183713, 22617149, 21741651, 24615510
- KRT6B: PMID 22262198, 21703792, 23006784, 22108907, 22545059, 22336448
- ATP1B1: PMID 21775450, 22083668, 23674680, 20439740, 22024318, 21963882
- SOD1: PMID 23760278, 19398313, 23359663, 21194361, 20145150, 23429531
- MTR: PMID 24778644, 23454769, 24139135, 23523158, 24690419, 22606020
- PARD3: PMID 20152176, 23103911, 23760958, 23248267, 20890297, 22535412
- HEBP1 (heme binding protein 1): PMID 23800989, 24380877, 21896655, 24790103, 22507881, 24494203
- JUP: PMID 24685131, 23329958, 23619402, 22984515, 21047994, 20024567
- PTGS1: PMID 21785409, 23186260, 19361808, 23264615, 20616214, 21940323
- SERPINA5: PMID 24238883, 24748881, 21786400, 22246064, 24168783, 24206873
- EVA1C: PMID 21103348, 21947136, 23108502, 22116362, 23847671, 22116361
- MAPK3: PMID 20634433, 21211535, 24928904, 23077177, 20947498, 24012778
- LNPEP: PMID 21460624, 21970994, 22386311, 24345383, 23508366, 24022679
- IFT46: PMID 20723852, 21507367, 24849441, 24368093, 20705756, 21776463
- MTOR: PMID 22874642, 21571635, 24314180, 22207336, 23314319, 22751382
- TJP1: PMID 22079115, 24715457, 22265743, 21181940, 22048282, 21901156
- SGCD: PMID 24638607, 24638799, 24638341, 24638770, 24638636, 24638789
- TRAPPC9: PMID 22664031, 22321490, 21798527, 21543767, 23659666, 23647512
- SLC7A1: PMID 23821146, 24164487, 20230493, 21929460, 23614977, 24669879
- EDN1: PMID 21638248, 22571957, 22571957, 24672944, 21484588, 21484588
- MPO: PMID 20972820, 21798352, 20223948, 21051526, 22881869, 21543982
- ABCC10: PMID 22207244, 22899825, 20622026, 21334431, 23637307, 23487313
- PNMA2: PMID 23685248, 21245696, 20673899, 22334321, 24419180, 22137241
- VIM: PMID 20331591, 22770427, 20353904, 22904347, 22395711, 23805470
- CYP2B6: PMID 21721249, 20509749, 21807095, 20166883, 21672598, 22817616
- RASGRF1: PMID 22935325, 24092015, 21318217, 24042014, 20485518, 22511766
- PRSS3: PMID 22306353, 20214394, 22132244, 21529145, 22487469, 24873828
- F3: PMID 21505786, 22546684, 21219813, 21329631, 22056285, 21848863
- STIM1: PMID 23159627, 22498042, 20801505, 24069340, 23419618, 22681560
- TAS2R62P: PMID 20666928, 20460499, 24508481, 22305964, 21195049, 21070830
- CDC42: PMID 20493801, 21750259, 21045801, 21677511, 20890297, 21889936
- MMP9: PMID 20558572, 24642807, 20238300, 20664613, 19672109, 20661683
- GJA1: PMID 21442762, 21442762, 22004529, 22004529, 22004529, 22652601
- ACOX2: PMID 23128341, 20354752, 20149155, 24329501, 24901416, 24345805
- BRD2: PMID 21325751, 21049031, 23555574, 22252765, 23160479, 23116938
- STAT3: PMID 23531596, 20022947, 21915378, 21586339, 20683948, 20683948
- CYLD: PMID 21718799, 24041582, 23146813, 21517067, 23123084, 23741932
- LDHA: PMID 22924729, 24037289, 20497425, 22940460, 22940460, 23489109
- BFAR: PMID 20616306, 20623999, 23051670, 20574906, 21622216, 20977365
- VWF: PMID 22283705, 22134168, 22571957, 24794632, 23093621, 22465518
- TSC1: PMID 24732043, 24262428, 20952268, 22984515, 22754801, 21900494
- ETFB: PMID 20542625, 23996202, 22698642, 22698642, 22769420, 21854459
- CSH1 (chorionic somatomammotropin hormone 1): PMID 21532259, 24194934, 23895850, 23953598, 24346494, 20362017
- IL27: PMID 20575990, 21900182, 23241884, 20945605, 24686062, 24261996
- FLT4: PMID 21756368, 22815052, 20662011, 23740768, 22465518, 20565772
- BCL2: PMID 20539308, 23860328, 20077016, 23896122, 22803381, 22314847
- KIT (KIT proto-oncogene, receptor tyrosine kinase): PMID 19895786, 22356257, 22160796, 22613026, 23527324, 24287042
- OPTN: PMID 21094637, 21813400, 23892488, 24383801, 20149141, 20460499
- ORAI1: PMID 23159627, 22498042, 24069340, 23419618, 22681560, 20307213
- PLCB4: PMID 22368126, 20123702, 20056998, 20022947, 20022947, 21967061
- ACE: PMID 20424941, 24901416, 21380549, 23198680, 23661144, 23428245
- SLC15A1: PMID 21389019, 21389019, 21934013, 21934013, 24380877, 24586284
- KDR: PMID 21989917, 23520979, 21385073, 20668498, 23707896, 23449959
- SLC52A2: PMID 20645062, 21750259, 24607370, 24315524, 24581726, 23726801
- SLC25A20: PMID 21455306, 24175473, 20645062, 20453920, 24323419, 23512988
- NFE2L1: PMID 23800989, 23800989, 23774320, 23774320, 20629635, 24448410
- CDH2 (cadherin 2): PMID 21451048, 21967767, 21185191, 20723580, 20533280, 24057874
- IL6: PMID 22511871, 21792716, 20176794, 20176794, 21554181, 22248985
- VEGFA: PMID 23383276, 21804442, 22391569, 23064509, 24168783, 24217612
- CFB: PMID 21170886, 20627648, 24711433, 21170887, 24363830, 21602748
- AURKB: PMID 22612934, 24225371, 21829729, 23000413, 24227223, 21339476
- LEP: PMID 22536547, 20621336, 23359137, 24383071, 24410132, 20448142
- SGSM3: PMID 21420454, 20974813, 21423276, 20457640, 20501858, 24502975
- HSD11B1: PMID 23608233, 22802462, 22785051, 20396353, 23264615, 20974489
- CD8A: PMID 19744829, 20019338, 23676459, 24076702, 23395676, 21900182
- PPARG: PMID 22829923, 20362587, 20347133, 22430460, 20529320, 23031691

Compound: Phetharbital
